intercellular transport (GO:0010496)
Drosophila melanogaster, FlyEnrichr library GO Biological Process GeneRIF Predicted zscore

Set type: genes predicted for the term from their co-expression with genes already linked to it

Genes (68):
Act5C Ada2a ara bowl Cad99C Chc ci Cirl cora Dad dally Diap1 Dlish Dredd drl ds ec Egfr esn ex Exo84 fj fng fra ft
fz2 gbb Gli GlyRS Hem hh ihog Inx2 Inx3 Kdm2 kkv kug Lam mew mib1 mth mthl5 Myo31DF mys Nrx-IV ogre robo2 rols sas sd
shf shg sinu Socs36E Src42A su(f) tara TBPH tkv TM9SF2 Tollo tsh uif vari wg wnd Wnt5 zip
